# Cebpa (CCAAT/enhancer binding protein alpha) (part 3 of 5)

Organism: Mus musculus
Source: TFLink, small- and large-scale evidence

Targets, continued:
Ifi209, Ifi211, Ifi213, Ifi27, Ifi27l2a, Ifi27l2b, Ifi30, Ifi35, Ifi44, Ifi44l, Ifi47, Ifih1, Ifit1, Ifit1bl1, Ifit1bl2, Ifit2, Ifit3, Ifit3b, Ifitm1, Ifitm10, Ifitm2, Ifitm3, Ifitm5, Ifitm6, Ifitm7,
Ifna1, Ifna13, Ifna16, Ifna5, Ifna6, Ifna9, Ifnab, Ifnar1, Ifnar2, Ifnb1, Ifne, Ifngr1, Ifngr2, Ifnk, Ifnlr1, Ifrd1, Ifrd2, Ift122, Ift140, Ift172, Ift20, Ift22, Ift25, Ift27, Ift38,
Ift43, Ift46, Ift52, Ift54, Ift56, Ift57, Ift70a1, Ift70a2, Ift70b, Ift74, Ift80, Ift81, Ift88, Iftap, Igbp1, Igdcc3, Igdcc4, Igf1, Igf1r, Igf2, Igf2bp1, Igf2bp2, Igf2bp3, Igf2r, Igfals,
Igfbp1, Igfbp2, Igfbp3, Igfbp4, Igfbp5, Igfbp6, Igfbpl1, Igflr1, Igha, Ighd1-1, Ighd5-7, Ighe, Ighg2b, Ighg3, Ighj1, Ighj2, Ighmbp2, Ighv1-11, Ighv1-12, Ighv1-13, Ighv1-18, Ighv1-24, Ighv1-47, Ighv1-49, Ighv1-5,
Ighv1-52, Ighv1-54, Ighv1-58, Ighv1-63, Ighv1-67, Ighv1-69, Ighv1-74, Ighv1-76, Ighv1-77, Ighv1-78, Ighv1-80, Ighv1-82, Ighv1-84, Ighv1-85, Ighv10-3, Ighv11-2, Ighv14-1, Ighv14-2, Ighv14-3, Ighv15-2, Ighv16-1, Ighv2-9-1, Ighv3-4, Ighv5-15, Ighv5-16,
Ighv5-2, Ighv5-9, Ighv5-9-1, Ighv6-4, Ighv6-5, Ighv7-3, Ighv8-11, Ighv8-4, Ighv8-5, Ighv8-8, Igkc, Igkj1, Igkj2, Igkj3, Igkj4, Igkj5, Igkv1-122, Igkv1-132, Igkv1-99, Igkv10-95, Igkv10-96, Igkv11-125, Igkv12-44, Igkv12-89, Igkv12-98,
Igkv14-100, Igkv14-130, Igkv15-103, Igkv17-121, Igkv18-36, Igkv19-93, Igkv2-109, Igkv2-112, Igkv3-10, Igkv3-12, Igkv3-7, Igkv3-9, Igkv4-50, Igkv4-86, Igkv4-90, Igkv5-39, Igkv6-13, Igkv6-14, Igkv6-15, Igkv6-23, Igkv6-32, Igkv8-19, Igkv8-21, Igkv8-28, Iglc1,
Iglc2, Iglc4, Iglj3, Iglj3p, Iglj4, Igll1, Iglon5, Igsf1, Igsf10, Igsf11, Igsf21, Igsf3, Igsf5, Igsf6, Igsf8, Igsf9, Igtp, Iigp1, Iigp1c, Ik, Ikbip, Ikbkb, Ikbke, Ikbkg, Ikzf2,
Ikzf3, Ikzf4, Ikzf5, Il10, Il10ra, Il10rb, Il11, Il11ra1, Il12a, Il12b, Il12rb2, Il13ra1, Il13ra2, Il15, Il15ra, Il16, Il17a, Il17b, Il17c, Il17d, Il17f, Il17ra, Il17rb, Il17rc, Il17rd,
Il17re, Il18, Il18bp, Il18r1, Il18rap, Il19, Il1a, Il1b, Il1f9, Il1r1, Il1r2, Il1rap, Il1rapl2, Il1rl1, Il1rl2, Il1rn, Il2, Il20, Il20ra, Il20rb, Il21, Il21r, Il22b, Il22ra1, Il22ra2,
Il23a, Il24, Il25, Il27, Il27ra, Il2ra, Il2rb, Il2rg, Il3, Il31, Il31ra, Il33, Il34, Il36a, Il36b, Il36rn, Il3ra, Il4, Il4i1, Il4ra, Il5, Il5ra, Il6, Il6ra, Il6st,
Il7, Il7r, Il9r, Ildr1, Ildr2, Ilf2, Ilf3, Ilk, Ilkap, Ilrun, Immp1l, Immp2l, Immt, Imp3, Imp4, Impa1, Impa2, Impact, Impdh1, Impdh2, Impg2, Ina, Inafm2, Inava, Inca1,
Incenp, Inf2, Ing1, Ing2, Ing3, Ing4, Ing5, Inha, Inhba, Inhbb, Inhbc, Inhbe, Inhca, Inip, Inka1, Inka2, Inmt, Ino80, Ino80b, Ino80c, Ino80d, Ino80e, Inpp1, Inpp4a, Inpp4b,
Inpp5a, Inpp5b, Inpp5d, Inpp5e, Inpp5f, Inpp5j, Inpp5k, Inppl1, Ins2, Insc, Insig1, Insig2, Insl3, Insl5, Insl6, Insm1, Insr, Insrr, Insyn1, Ints1, Ints10, Ints11, Ints12, Ints13, Ints14,
Ints2, Ints3, Ints4, Ints5, Ints6, Ints6l, Ints7, Ints8, Ints9, Intu, Invs, Ip6k1, Ip6k2, Ip6k3, Ipcef1, Ipmk, Ipo11, Ipo13, Ipo4, Ipo5, Ipo7, Ipo8, Ipo9, Ipp, Ippk,
Iqank1, Iqcb1, Iqcc, Iqce, Iqcf1, Iqcf3, Iqcf4, Iqcg, Iqch, Iqcj, Iqck, Iqgap1, Iqgap2, Iqgap3, Iqschfp, Iqsec1, Iqsec2, Iqub, Irag1, Irag2, Irak1, Irak1bp1, Irak2, Irak3, Irak4,
Ireb2, Irf1, Irf2, Irf2bp1, Irf2bp2, Irf2bpl, Irf3, Irf4, Irf5, Irf6, Irf7, Irf8, Irf9, Irgc, Irgm1, Irgm2, Irgq, Irs1, Irs2, Irs3, Irs4, Irx1, Irx2, Irx3, Irx4,
Irx5, Irx6, Isca1, Isca2, Iscu, Isg15, Isg20, Isg20l2, Isl1, Isl2, Islr, Islr2, Ism1, Ism2, Isoc1, Isoc2a, Isoc2b, Ist1, Isx, Isy1, Isyna1, Itch, Itfg1, Itfg2, Itga1,
Itga10, Itga11, Itga2, Itga2b, Itga3, Itga4, Itga5, Itga6, Itga8, Itga9, Itgad, Itgal, Itgam, Itgav, Itgax, Itgb1, Itgb1bp1, Itgb1bp2, Itgb2, Itgb2l, Itgb3, Itgb3bp, Itgb4, Itgb5, Itgb6,
Itgb7, Itgb8, Itgbl1, Itih1, Itih2, Itih3, Itih4, Itih5, Itk, Itln1, Itm2a, Itm2b, Itm2c, Itpa, Itpk1, Itpka, Itpkb, Itpkc, Itpr1, Itpr2, Itpr3, Itprid1, Itprid2, Itprip, Itpripl1,
Itpripl2, Itsn1, Itsn2, Ivd, Ivl, Ivns1abp, Iws1, Iyd, Izumo1, Izumo1r, Izumo2, Izumo4, Jade1, Jade2, Jade3, Jag1, Jagn1, Jak1, Jak2, Jak3, Jakmip1, Jakmip2, Jakmip3, Jam2, Jaml,
Jarid2, Jazf1, Jcad, Jchain, Jdp2, Jhy, Jkamp, Jmjd1c, Jmjd4, Jmjd6, Jmjd7, Jmjd8, Jmy, Josd1, Josd2, Jph1, Jph2, Jph4, Jpt1, Jpt2, Jrk, Jrkl, Jsrp1, Jtb, Jun,
Junb, Jund, Jup, Kalrn, Kank1, Kank2, Kank3, Kank4, Kansl1, Kansl1l, Kansl2, Kansl3, Kantr, Kap, Kars1, Kash5, Kat14, Kat2a, Kat2b, Kat5, Kat6a, Kat6b, Kat7, Kat8, Katna1,
Katnal1, Katnal2, Katnb1, Katnbl1, Katnip, Kazald1, Kazn, Kbtbd11, Kbtbd12, Kbtbd13, Kbtbd2, Kbtbd3, Kbtbd4, Kbtbd6, Kbtbd7, Kbtbd8, Kcmf1, Kcna10, Kcna2, Kcna3, Kcna4, Kcna5, Kcna7, Kcnab1, Kcnab2,
Kcnab3, Kcnb1, Kcnb2, Kcnc1, Kcnc2, Kcnc3, Kcnc4, Kcnd1, Kcnd3, Kcne1, Kcne2, Kcne3, Kcnf1, Kcng1, Kcng2, Kcng3, Kcng4, Kcnh1, Kcnh2, Kcnh3, Kcnh4, Kcnh5, Kcnh6, Kcnh7, Kcnh8,
Kcnip1, Kcnip2, Kcnip3, Kcnip4, Kcnj1, Kcnj10, Kcnj11, Kcnj12, Kcnj13, Kcnj14, Kcnj15, Kcnj16, Kcnj2, Kcnj3, Kcnj4, Kcnj5, Kcnj6, Kcnj8, Kcnj9, Kcnk10, Kcnk12, Kcnk13, Kcnk15, Kcnk2, Kcnk3,
Kcnk4, Kcnk5, Kcnk6, Kcnk9, Kcnma1, Kcnmb1, Kcnmb2, Kcnmb3, Kcnmb4, Kcnn1, Kcnn2, Kcnn3, Kcnn4, Kcnq1, Kcnq2, Kcnq3, Kcnq4, Kcnq5, Kcnrg, Kcns1, Kcns3, Kcnt1, Kcnt2, Kcnu1, Kcnv2,
Kcp, Kctd1, Kctd10, Kctd11, Kctd12, Kctd12b, Kctd13, Kctd14, Kctd15, Kctd16, Kctd17, Kctd18, Kctd19, Kctd2, Kctd20, Kctd21, Kctd3, Kctd4, Kctd5, Kctd6, Kctd7, Kctd8, Kctd9, Kdelr1, Kdelr2,
Kdelr3, Kdf1, Kdg4, Kdm1a, Kdm1b, Kdm2b, Kdm3a, Kdm3b, Kdm4a, Kdm4b, Kdm4c, Kdm4d, Kdm5a, Kdm5b, Kdm5c, Kdm5d, Kdm6a, Kdm6b, Kdm7a, Kdm8, Kdsr, Keap1, Keg1, Kel, Khdc4,
Khdrbs1, Khdrbs3, Khk, Khnyn, Khsrp, Kiaa0100, Kiaa0895, Kiaa1522, Kidins220, Kif11, Kif12, Kif13a, Kif13b, Kif14, Kif15, Kif16b, Kif17, Kif18a, Kif18b, Kif19a, Kif1a, Kif1b, Kif1c, Kif20a, Kif20b,
Kif21a, Kif21b, Kif22, Kif23, Kif24, Kif26a, Kif26b, Kif28, Kif2a, Kif2b, Kif2c, Kif3a, Kif3b, Kif3c, Kif4, Kif5b, Kif5c, Kif6, Kif7, Kif9, Kifap3, Kifbp, Kifc1, Kifc2, Kifc3,
Kifc5b, Kin, Kir3dl1, Kirrel1, Kirrel2, Kirrel3, Kiss1, Kiss1r, Kit, Kitl, Kiz, Kl, Klb, Klc1, Klc2, Klc3, Klc4, Klf10, Klf11, Klf13, Klf14, Klf15, Klf16, Klf17, Klf2,
Klf3, Klf4, Klf5, Klf7, Klf8, Klf9, Klhdc1, Klhdc10, Klhdc2, Klhdc3, Klhdc4, Klhdc7a, Klhdc7b, Klhdc8a, Klhdc8b, Klhdc9, Klhl1, Klhl10, Klhl11, Klhl12, Klhl13, Klhl14, Klhl15, Klhl17, Klhl18,
Klhl2, Klhl20, Klhl21, Klhl22, Klhl23, Klhl24, Klhl25, Klhl26, Klhl28, Klhl3, Klhl30, Klhl31, Klhl32, Klhl33, Klhl35, Klhl36, Klhl38, Klhl40, Klhl41, Klhl42, Klhl6, Klhl7, Klhl8, Klhl9, Klk1,
Klk14, Klk15, Klk1b1, Klk1b11, Klk1b16, Klk1b26, Klk1b27, Klk1b4, Klk1b5, Klk1b8, Klk1b9, Klk4, Klk6, Klk7, Klk9, Klkb1, Klra1, Klra17, Klra2, Klra5, Klra6, Klra8, Klrb1, Klrb1a, Klrb1b,
Klrb1c, Klrb1f, Klrc1, Klrc2, Klrd1, Klre1, Klrg1, Klrg2, Klrh1, Klri1, Klri2, Klrk1, Kmo, Kmt2a, Kmt2b, Kmt2d, Kmt2e, Kmt5a, Kmt5b, Kmt5c, Kncn, Kndc1, Kng1, Kng2, Knl1,
Knop1, Knstrn, Kntc1, Kpna1, Kpna2, Kpna3, Kpna4, Kpna6, Kpna7, Kpnb1, Kptn, Krabd3, Kras, Krcc1, Kremen1, Kremen2, Kri1, Krit1, Krr1, Krt1, Krt10, Krt12, Krt13, Krt15, Krt17,
Krt18, Krt19, Krt2, Krt20, Krt222, Krt23, Krt24, Krt25, Krt27, Krt28, Krt32, Krt33a, Krt34, Krt39, Krt4, Krt40, Krt42, Krt5, Krt7, Krt72, Krt75, Krt76, Krt78, Krt8, Krt80,
Krt82, Krt83, Krt86, Krt88, Krt9, Krt90, Krtap1-4, Krtap1-5, Krtap10-25, Krtap10-27, Krtap10-29, Krtap10-33, Krtap10-34, Krtap10-4, Krtap11-1, Krtap12-1, Krtap12-21, Krtap13-20, Krtap13-22, Krtap14, Krtap15-1, Krtap16-1, Krtap16-3, Krtap17-1, Krtap19-4,
Krtap19-5, Krtap2-22, Krtap20-2, Krtap20-20, Krtap20-24, Krtap24-1, Krtap26-1, Krtap28-13, Krtap29-1, Krtap3-2, Krtap31-1, Krtap31-2, Krtap31-3, Krtap4-2, Krtap4-24, Krtap4-25, Krtap4-27, Krtap4-7, Krtap4-8, Krtap5-21, Krtap5-5, Krtap6-2, Krtap6-5, Krtap6-6, Krtap7-1,
Krtap9-3, Krtcap2, Krtcap3, Krtdap, Ksr1, Ksr2, Kti12, Ktn1, Kxd1, Ky, Kyat1, Kyat3, Kynu, L1cam, L1td1, L2hgdh, L3hypdh, L3mbtl1, L3mbtl2, L3mbtl3, L3mbtl4, Lacc1, Lactb, Lactb2, Lad1,
Lag3, Lair1, Lalba, Lama1, Lama2, Lama3, Lama4, Lama5, Lamb1, Lamb2, Lamb3, Lamc1, Lamc2, Lamc3, Lamp1, Lamp2, Lamp3, Lamp5, Lamtor1, Lamtor2, Lamtor3, Lamtor4, Lamtor5, Lancl1, Lancl2,
Lancl3, Lao1, Lap3, Laptm4a, Laptm4b, Laptm5, Large1, Large2, Larp1, Larp1b, Larp4, Larp4b, Larp6, Larp7, Lars1, Lars2, Las1l, Lasp1, Lat, Lat2, Lats1, Lats2, Lax1, Layn, Lbh,
Lbhd1, Lbhd2, Lbp, Lbr, Lbx1, Lbx2, Lca5, Lca5l, Lcat, Lce1a2, Lce1c, Lce1d, Lce1e, Lce1g, Lce1j, Lce1k, Lce1l, Lce3a, Lce3b, Lce3c, Lce3d, Lce3f, Lce6a, Lck, Lclat1,
Lcmt1, Lcmt2, Lcn10, Lcn12, Lcn2, Lcn3, Lcn4, Lcn5, Lcn6, Lcn8, Lcn9, Lcor, Lcorl, Lcp1, Lcp2, Lct, Lctl, Ldaf1, Ldah, Ldb1, Ldb2, Ldb3, Ldha, Ldhb, Ldhc,
Ldhd, Ldlr, Ldlrad2, Ldlrad3, Ldlrad4, Ldlrap1, Leap2, Lect2, Lef1, Lefty1, Lefty2, Lekr1, Lelp1, Lemd1, Lemd2, Lemd3, Lenep, Leng1, Leng8, Leng9, Leo1, Lep, Lepr, Leprot, Leprotl1,
Letm1, Letm2, Letmd1, Lfng, Lgals1, Lgals12, Lgals2, Lgals3, Lgals3bp, Lgals4, Lgals7, Lgals8, Lgals9, Lgalsl, Lgalslb, Lgi1, Lgi2, Lgi3, Lgi4, Lgmn, Lgr4, Lgr5, Lgr6, Lgsn, Lhb,
Lhfpl2, Lhfpl3, Lhfpl4, Lhfpl5, Lhfpl6, Lhfpl7, Lhpp, Lhx1, Lhx2, Lhx3, Lhx4, Lhx5, Lhx6, Lhx9, Lias, Liat1, Lif, Lifr, Lig1, Lig3, Lig4, Lilra5, Lilra6, Lilrb4a, Lilrb4b,
Lim2, Lima1, Limch1, Limd1, Limd2, Lime1, Limk1, Limk2, Lims1, Lims2, Lin28a, Lin28b, Lin37, Lin52, Lin54, Lin7a, Lin7b, Lin7c, Lin9, Lingo1, Lingo2, Lingo4, Lins1, Lipa, Lipc,
Lipe, Lipg, Liph, Lipi, Lipk, Lipm, Lipn, Lipo4, Lipt1, Lipt2, Litaf, Lix1, Lix1l, Lkaaear1, Llgl1, Llgl2, Llph, Lman1, Lman2, Lman2l, Lmbr1, Lmbr1l, Lmbrd1, Lmbrd2, Lmf1,
Lmf2, Lmln, Lmna, Lmnb1, Lmnb2, Lmntd1, Lmo1, Lmo2, Lmo3, Lmo4, Lmo7, Lmod1, Lmod2, Lmod3, Lmtk2, Lmtk3, Lmx1a, Lnpep, Lnpk, Lnx1, Lnx2, Lonp1, Lonp2, Lonrf1, Lonrf2,
Lonrf3, Loricrin, Lox, Loxhd1, Loxl1, Loxl3, Loxl4, Lpar1, Lpar2, Lpar3, Lpar5, Lpar6, Lpcat1, Lpcat2, Lpcat2b, Lpcat3, Lpcat4, Lpgat1, Lpin1, Lpin2, Lpin3, Lpl, Lpo, Lpp, Lpxn,
Lrat, Lratd1, Lratd2, Lrba, Lrch1, Lrch2, Lrch3, Lrch4, Lrcol1, Lrfn1, Lrfn2, Lrfn3, Lrfn4, Lrfn5, Lrg1, Lrguk, Lrif1, Lrig1, Lrig2, Lrig3, Lrit1, Lrit2, Lrit3, Lrmda, Lrp1,
Lrp10, Lrp11, Lrp12, Lrp2, Lrp2bp, Lrp3, Lrp4, Lrp5, Lrp6, Lrp8, Lrpap1, Lrpprc, Lrr1, Lrrc1, Lrrc10, Lrrc10b, Lrrc14, Lrrc14b, Lrrc15, Lrrc17, Lrrc18, Lrrc19, Lrrc2, Lrrc20, Lrrc23,
Lrrc24, Lrrc25, Lrrc26, Lrrc27, Lrrc28, Lrrc3, Lrrc30, Lrrc31, Lrrc32, Lrrc34, Lrrc36, Lrrc37, Lrrc37a, Lrrc38, Lrrc39, Lrrc3c, Lrrc4, Lrrc40, Lrrc41, Lrrc42, Lrrc43, Lrrc45, Lrrc46, Lrrc47, Lrrc49,
Lrrc4b, Lrrc4c, Lrrc51, Lrrc52, Lrrc56, Lrrc57, Lrrc58, Lrrc59, Lrrc61, Lrrc63, Lrrc66, Lrrc69, Lrrc7, Lrrc71, Lrrc72, Lrrc73, Lrrc74a, Lrrc74b, Lrrc75a, Lrrc75b, Lrrc8a, Lrrc8b, Lrrc8c, Lrrc8d, Lrrc8e,
Lrrc9, Lrrcc1, Lrrd1, Lrrfip1, Lrrfip2, Lrriq3, Lrriq4, Lrrk1, Lrrk2, Lrrn1, Lrrn2, Lrrn3, Lrrn4cl, Lrrtm1, Lrrtm2, Lrrtm3, Lrrtm4, Lrsam1, Lrtm1, Lrtm2, Lrtm3, Lrwd1, Lsamp, Lsg1, Lsm1,
Lsm10, Lsm11, Lsm12, Lsm14a, Lsm14b, Lsm2, Lsm3, Lsm4, Lsm5, Lsm6, Lsm7, Lsm8, Lsmem1, Lsp1, Lsr, Lss, Lst1, Lta, Lta4h, Ltb, Ltb4r1, Ltbp1, Ltbp2, Ltbp4, Ltbr,
Ltc4s, Ltf, Ltk, Ltn1, LTO1, Ltv1, Luc7l, Luc7l2, Luc7l3, Lum, Lurap1, Lurap1l, Luzp1, Luzp2, Lvrn, Lxn, Ly6a, Ly6c2, Ly6d, Ly6e, Ly6g, Ly6g2, Ly6g5b, Ly6g6c, Ly6g6d,
Ly6h, Ly6i, Ly6k, Ly6m, Ly75, Ly86, Ly9, Ly96, Lyar, Lyg1, Lyg2, Lyl1, Lyn, Lynx1, Lypd1, Lypd10, Lypd4, Lypd5, Lypd6, Lypd6b, Lypd8, Lypd8l, Lypla1, Lypla2, Lyplal1,
Lyrm1, Lyrm2, Lyrm4, Lyrm7, Lyrm9, Lyset, Lysmd1, Lysmd2, Lysmd3, Lysmd4, Lyst, Lyve1, Lyz1, Lyz2, Lyz3, Lyzl1, Lyzl4, Lyzl6, Lzic, Lztfl1, Lztr1, Lzts1, Lzts2, Lzts3, M1ap,
M6pr, Mab21l1, Mab21l2, Mab21l3, Mab21l4, Macf1, Macir, Maco1, Macrod1, Macrod2, Macroh2a1, Macroh2a2, Mad1l1, Mad2l1, Mad2l1bp, Mad2l2, Madcam1, Madd, Maea, Mael, Maf, Maf1, Mafa, Mafb, Maff,
Mafg, Mafk, Magea14, Magea2, Magea3, Mageb18, Mageb3, Magec2, Maged1, Maged2, Magee1, Mageh1, Magel2, Magi1, Magi2, Magi3, Magoh, Magohb, Magt1, Maip1, Majin, Mak, Mak16, Mal, Mal2,
Mall, Malrd1, Malsu1, Malt1, Mamdc2, Mamdc4, Maml1, Maml2, Maml3, Mamld1, Mamstr, Man1a, Man1a2, Man1b1, Man1c1, Man2a1, Man2b1, Man2b2, Man2c1, Manba, Manbal, Manea, Maneal, Manf, Mansc1,
Mansc4, Maoa, Maob, Map10, Map1a, Map1b, Map1lc3a, Map1lc3b, Map1s, Map2, Map2k1, Map2k2, Map2k3, Map2k4, Map2k5, Map2k6, Map2k7, Map3k1, Map3k10, Map3k11, Map3k12, Map3k13, Map3k14, Map3k15, Map3k19,
Map3k2, Map3k20, Map3k21, Map3k3, Map3k4, Map3k5, Map3k6, Map3k7, Map3k7cl, Map3k8, Map3k9, Map4, Map4k1, Map4k2, Map4k3, Map4k4, Map4k5, Map6, Map6d1, Map7, Map7d1, Map7d2, Map7d3, Map9, Mapda,
Mapk1, Mapk10, Mapk11, Mapk12, Mapk14, Mapk15, Mapk1ip1, Mapk1ip1l, Mapk3, Mapk4, Mapk6, Mapk7, Mapk8, Mapk8ip1, Mapk8ip2, Mapk8ip3, Mapk9, Mapkap1, Mapkapk2, Mapkapk3, Mapkapk5, Mapkbp1, Mapre1, Mapre2, Mapre3,
Mapt, Marchf1, Marchf10, Marchf11, Marchf2, Marchf3, Marchf5, Marchf6, Marchf7, Marchf8, Marcks, Marcksl1, Marco, Marf1, Mark1, Mark2, Mark3, Mark4, Mars1, Mars2, Marveld1, Marveld2, Mas1, Maskbp3, Masp1,
Masp2, Mast1, Mast2, Mast3, Mast4, Mastl, Mat1a, Mat2a, Mat2b, Matcap1, Matk, Matn1, Matn2, Matn3, Matr3, Mau2, Mavs, Max, Mb, Mb21d2, Mbd2, Mbd3, Mbd4, Mbd5, Mbd6,
Mbip, Mbl1, Mbl2, Mblac1, Mblac2, Mbnl1, Mbnl2, Mbnl3, Mboat1, Mboat2, Mboat4, Mboat7, Mbp, Mbtd1, Mbtps1, Mbtps2, Mc1r, Mc2r, Mc3r, Mc5r, Mcam, Mcat, Mcc, Mccc1, Mccc2,
Mcee, Mcemp1, Mcf2, Mcf2l, Mcfd2, Mchr1, Mcidas, Mcl1, Mcm10, Mcm2, Mcm3, Mcm3ap, Mcm4, Mcm6, Mcm7, Mcm8, Mcm9, Mcmbp, Mcmdc2, Mcoln1, Mcoln2, Mcoln3, Mcph1, Mcpt4, Mcpt8,
Mcrip1, Mcrip2, Mcrs1, Mctp1, Mctp2, Mcts1, Mcts2, Mcu, Mcub, Mcur1, Mdc1, Mdfi, Mdfic, Mdga1, Mdga2, Mdh1, Mdh1b, Mdh2, Mdk, Mdm2, Mdm4, Mdn1, Mdp1, Me1, Me2,
Me3, Mea1, Meaf6, Meak7, Mecom, Mecp2, Mecr, Med1, Med10, Med11, Med12, Med12l, Med13, Med13l, Med14, Med15, Med16, Med17, Med18, Med19, Med20, Med21, Med22, Med24, Med25,
Med26, Med27, Med28, Med29, Med30, Med31, Med4, Med6, Med7, Med8, Med9, Medag, Mef2a, Mef2b, Mef2c, Mef2d, Mefv, Megf10, Megf11, Megf6, Megf8, Megf9, Mei1, Mei4, Meig1,
Meikin, Meiob, Meiosin, Meis1, Meis2, Meis3, Melk, Meltf, Memo1, Men1, Mep1a, Mep1b, Mepce, Mertk, Mesd, Mesp2, Mest, Met, Metap1, Metap1d, Metap2, Metrn, Metrnl, Mettl1, Mettl13,
Mettl14, Mettl15, Mettl16, Mettl17, Mettl18, Mettl2, Mettl21a, Mettl21c, Mettl21e, Mettl22, Mettl23, Mettl24, Mettl25, Mettl25b, Mettl26, Mettl27, Mettl28, Mettl3, Mettl4, Mettl5, Mettl6, Mettl8, Mettl9, Mex3a, Mex3b,
Mex3c, Mex3d, Mfap1a, Mfap1b, Mfap2, Mfap3, Mfap3l, Mfap4, Mfap5, Mff, Mfge8, Mfhas1, Mfn1, Mfn2, Mfng, Mfrp, Mfsd1, Mfsd11, Mfsd12, Mfsd2a, Mfsd2b, Mfsd6, Mfsd6l, Mfsd8, Mga,
Mgam, Mgarp, Mgat1, Mgat2, Mgat4a, Mgat4b, Mgat4c, Mgat4d, Mgat5, Mgat5b, Mgl2, Mgll, Mgme1, Mgmt, Mgp, Mgrn1, Mgst1, Mgst2, Mgst3, Mia, Mia2, Mia3, Mib1, Mib2, Mical1,
Mical2, Mical3, Micall1, Micall2, Micos10, Micos13, Micu1, Micu2, Micu3, Mid1, Mid1ip1, Mid2, Mideas, Midn, Mief1, Mief2, Mien1, Mier1, Mier2, Mier3, Mif, Mif4gd, Miga1, Miga2, Miip,
Mill2, Milr1, Mims1, Mims2, Minar1, Minar2, Mindy1, Mindy2, Mindy3, Mindy4, Mink1, Minpp1, Mios, Miox, Mipep, Mipol1, Mis12, Mis18a, Mis18bp1, Misfa, Misp, Misp3, Mitd1, Mitf, Mix23,
Mixl1, Mki67, Mkks, Mkln1, Mknk1, Mknk2, Mkrn1, Mkrn2, Mkrn2os, Mkrn3, Mks1, Mkx, Mlana, Mlc1, Mlec, Mlf1, Mlf2, Mlh1, Mlh3, Mlip, Mlkl, Mllt1, Mllt10, Mllt11, Mllt3,
Mllt6, Mlph, Mlst8, Mlx, Mlxip, Mlxipl, Mlycd, Mmaa, Mmab, Mmachc, Mmadhc, Mmd, Mmd2, Mme, Mmgt1, Mmgt2, Mmp10, Mmp11, Mmp12, Mmp13, Mmp14, Mmp15, Mmp16, Mmp17, Mmp19,
Mmp1b, Mmp21, Mmp23, Mmp24, Mmp27, Mmp28, Mmp7, Mmp8, Mmp9, Mmrn1, Mmrn2, Mms19, Mms22l, Mmut, Mn1, Mnat1, Mnd1, Mndal, Mnmip1, Mns1, Mnt, Mnx1, Moap1, Mob1a, Mob1b,
Mob2, Mob3a, Mob3b, Mob3c, Mob4, Mobp, Mocos, Mocs1, Mocs2, Mocs3, Mogat1, Mogat2, Mogs, Mok, Mon1a, Mon1b, Mon2, Morc1, Morc2a, Morc2b, Morc3, Morc4, Morf4l1, Morf4l2, Morn1,
Morn2, Morn3, Morn4, Morn5, Mosmo, Mospd1, Mospd2, Mospd3, Mov10, Mov10l1, Moxd2, Mpc1, Mpc2, Mpdu1, Mpdz, Mpeg1, Mpg, Mphosph10, Mphosph6, Mphosph8, Mphosph9, Mpi, Mpig6b, Mpl, Mplkip,
Mpnd, Mpo, Mpp1, Mpp2, Mpp3, Mpp4, Mpp7, Mppe1, Mpped1, Mprip, Mpst, Mptx2, Mpv17, Mpv17l, Mpv17l2, Mpz, Mpzl1, Mpzl2, Mpzl3, Mr1, Mrap, Mrap2, Mras, Mrc1, Mrc2,
Mre11a, Mreg, Mrfap1, Mrgbp, Mrgpra2b, Mrgpra3, Mrgpra4, Mrgpra6, Mrgpra9, Mrgprb2, Mrgprb3, Mrgprd, Mrgpre, Mrgprf, Mrgprg, Mrgprh, Mrgprx2, Mri1, Mrln, Mrm1, Mrm2, Mrm3, Mrnip, Mro, Mroh1,
Mroh2a, Mroh3, Mroh4, Mroh5, Mroh6, Mroh7, Mroh8, Mroh9, Mrpl1, Mrpl10, Mrpl11, Mrpl12, Mrpl13, Mrpl14, Mrpl15, Mrpl16, Mrpl17, Mrpl18, Mrpl19, Mrpl2, Mrpl20, Mrpl21, Mrpl22, Mrpl23, Mrpl24,
Mrpl27, Mrpl28, Mrpl3, Mrpl30, Mrpl32, Mrpl33, Mrpl34, Mrpl35, Mrpl36, Mrpl37, Mrpl38, Mrpl39, Mrpl4, Mrpl40, Mrpl41, Mrpl42, Mrpl43, Mrpl44, Mrpl45, Mrpl46, Mrpl47, Mrpl48, Mrpl49, Mrpl50, Mrpl51,
Mrpl52, Mrpl53, Mrpl54, Mrpl55, Mrpl57, Mrpl58, Mrpl9, Mrps10, Mrps11, Mrps12, Mrps14, Mrps15, Mrps16, Mrps17, Mrps18a, Mrps18b, Mrps18c, Mrps2, Mrps21, Mrps22, Mrps23, Mrps24, Mrps25, Mrps26, Mrps27,
Mrps28, Mrps30, Mrps31, Mrps33, Mrps34, Mrps35, Mrps5, Mrps6, Mrps7, Mrps9, Mrrf, Mrs2, Mrtfa, Mrtfb, Mrto4, Ms4a1, Ms4a10, Ms4a13, Ms4a14, Ms4a18, Ms4a19, Ms4a2, Ms4a20, Ms4a3, Ms4a4a,
Ms4a4b, Ms4a4c, Ms4a4d, Ms4a5, Ms4a6b, Ms4a6c, Ms4a6d, Ms4a7, Msantd1, Msantd2, Msantd3, Msc, Msgn1, Msh2, Msh3, Msh4, Msh5, Msh6, Msi1, Msi2, Msl1, Msl2, Msl3, Msl3l2, Msln,
Msmb, Msmo1, Msmp, Msn, Msr1, Msra, Msrb1, Msrb2, Msrb3, Mss51, Mst1, Mst1r, Mstn, Msto1, Msx1, Msx2, Msx3, Mt-Cyb, Mt1, Mt2, Mt3, Mt4, Mta1, Mta2, Mta3,
Mtap, Mtarc1, Mtarc2, Mtbp, Mtch1, Mtch2, Mtcl1, Mtcl2, Mtco1, Mtco2, Mtcp1, Mtdh, Mterf1b, Mterf2, Mterf3, Mterf4, Mtf1, Mtf2, Mtfmt, Mtfp1, Mtfr1, Mtfr1l, Mtfr2, Mtg1, Mtg2,
Mthfd1, Mthfd1l, Mthfd2, Mthfd2l, Mthfr, Mthfs, Mthfsd, Mthfsl, Mtif2, Mtif3, Mtln, Mtm1, Mtmr1, Mtmr10, Mtmr11, Mtmr12, Mtmr14, Mtmr2, Mtmr3, Mtmr4, Mtmr6, Mtmr7, Mtmr9, Mtnap1, Mtnd1,
Mtnd2, Mtnd3, Mtnd4, Mtnd4l, Mtnd5, Mtnd6, Mtnr1a, Mtnr1b, Mto1, Mtor, Mtpap, Mtpn, Mtr, Mtres1, Mtrex, Mtrf1, Mtrf1l, Mtrnr2l7, Mtrr, Mtss1, Mtss2, Mttp, Mturn, Mtus1, Mtus2,
Mtx1, Mtx2, Mtx3, Muc1, Muc13, Muc15, Muc17, Muc19, Muc2, Muc20, Muc3a, Muc4, Muc5ac, Muc5b, Mucl2, Mucl3, Mug1, Mul1, Mup1, Mup10, Mup11, Mup13, Mup14, Mup17, Mup18,
Mup2, Mup20, Mup21, Mup3, Mup6, Mup7, Mus81, Musk, Mustn1, Mutyh, Mvb12a, Mvb12b, Mvd, Mvk, Mvp, Mx1, Mx2, Mxd1, Mxd3, Mxd4, Mxi1, Mxra7, Mxra8, Myadm, Myadml2,
Myb, Mybbp1a, Mybl2, Mybpc1, Mybpc2, Mybpc3, Mybphl, Myc, Mycbp, Mycbp2, Mycbpap, Mycl, Mycn, Myct1, Myd88, Mydgf, Myef2, Myf5, Myg1, Myh1, Myh10, Myh11, Myh13, Myh14, Myh3,
Myh4, Myh6, Myh7, Myh7b, Myh8, Myh9, Myl1, Myl10, Myl12a, Myl12b, Myl2, Myl3, Myl4, Myl6, Myl6b, Myl7, Myl9, Mylip, Mylk, Mylk2, Mylk3, Mylpf, Mymk, Mynn, Myo10,
Myo15a, Myo15b, Myo16, Myo18a, Myo18b, Myo19, Myo1a, Myo1b, Myo1c, Myo1d, Myo1e, Myo1f, Myo1g, Myo1h, Myo3a, Myo3b, Myo5a, Myo5b, Myo6, Myo7a, Myo7b, Myo9a, Myo9b, Myocd, Myocos,
Myod1, Myof, Myom1, Myom2, Myom3, Myorg, Myoz2, Myoz3, Mypn, Mypop, Myrf, Myrfl, Myrip, Mysm1, Myt1, Myt1l, Myzap, Mzb1, Mzf1, Mzt1, Mzt2, N4bp1, N4bp2, N4bp2l1, N4bp2l2,
N4bp3, Naa10, Naa12, Naa15, Naa16, Naa20, Naa25, Naa30, Naa35, Naa38, Naa40, Naa50, Naa60, Naa80, Naaa, Naalad2, Naaladl1, Naaladl2, Nab1, Nab2, Nabp1, Nabp2, Naca, Nacad, Nacc1,
Nacc2, Nadk, Nadk2, Nadsyn1, Nae1, Naf1, Naga, Nagk, Naglu, Nagpa, Nags, Naif1, Naip1, Naip2, Naip5, Naip6, Nalcn, Nalf1, Nampt, Nanos1, Nanos2, Nanp, Nans, Nap1l1, Nap1l2,
Nap1l3, Nap1l4, Nap1l5, Napa, Napb, Napepld, Napg, Naprt, Napsa, Narf, Nars1, Nars2, Nasp, Nat1, Nat10, Nat2, Nat3, Nat8, Nat8f1, Nat8f2, Nat8f3, Nat8f4, Nat8f5, Nat8l, Nat9,
Natd1, Nav1, Nav2, Nav3, Naxd, Naxe, Nbas, Nbdy, Nbea, Nbeal1, Nbeal2, Nbl1, Nbn, Nbr1, Ncald, Ncam1, Ncam2, Ncan, Ncapd2, Ncapg, Ncapg2, Ncaph, Ncaph2, Ncbp1, Ncbp2,
Ncbp2as2, Ncbp3, Nccrp1, Ncdn, Nceh1, Ncf1, Ncf2, Ncf4, Nck1, Nck2, Nckap1, Nckap1l, Nckap5, Nckap5l, Nckipsd, Ncln, Ncmap, Ncoa1, Ncoa2, Ncoa4, Ncoa5, Ncoa6, Ncoa7, Ncor2, Ncr1,
Ncs1, Ncstn, Ndc1, Ndc80, Nde1, Ndel1, Ndfip1, Ndfip2, Ndn, Ndnf, Ndor1, Ndrg1, Ndrg2, Ndrg3, Ndrg4, Ndst1, Ndst3, Ndst4, Ndufa1, Ndufa10, Ndufa11, Ndufa12, Ndufa13, Ndufa2, Ndufa3,
Ndufa5, Ndufa6, Ndufa7, Ndufa8, Ndufa9, Ndufab1, Ndufaf1, Ndufaf2, Ndufaf3, Ndufaf4, Ndufaf5, Ndufaf6, Ndufaf7, Ndufaf8, Ndufb10, Ndufb11, Ndufb11b, Ndufb2, Ndufb3, Ndufb4, Ndufb5, Ndufb6, Ndufb7, Ndufb8, Ndufb9,
Ndufc1, Ndufc2, Ndufs1, Ndufs2, Ndufs3, Ndufs4, Ndufs5, Ndufs6, Ndufs7, Ndufs8, Ndufv1, Ndufv2, Ndufv3, Neb, Nebl, Necab1, Necab2, Necab3, Necap1, Necap2, Nectin1, Nectin2, Nectin3, Nectin4, Nedd1,
Nedd4, Nedd4l, Nedd8, Nedd9, Nefh, Nefl, Nefm, Negr1, Neil1, Neil2, Neil3, Nek1, Nek10, Nek11, Nek2, Nek3, Nek4, Nek5, Nek6, Nek7, Nek8, Nek9, Nelfa, Nelfb, Nelfcd,
Nelfe, Nell1, Nell2, Nemf, Nemp1, Nemp2, Nenf, Nepn, Nes, Net1, Neto2, Neu1, Neu2, Neu3, Neurl1a, Neurl1b, Neurl2, Neurl3, Neurl4, Neurod4, Neurod6, Neurog3, Nexmif, Nexn, Nf1,
Nf2, Nfam1, Nfasc, Nfat5, Nfatc2, Nfatc2ip, Nfatc3, Nfatc4, Nfe2l1, Nfe2l2, Nfe2l3, Nfia, Nfib, Nfic, Nfil3, Nfix, Nfkb1, Nfkb2, Nfkbia, Nfkbib, Nfkbid, Nfkbie, Nfkbil1, Nfkbiz, Nfrkb,
Nfs1, Nfu1, Nfx1, Nfxl1, Nfya, Nfyb, Nfyc, Ngb, Ngdn, Ngef, Ngf, Ngly1, Ngp, Ngrn, Nhej1, Nherf1, Nherf2, Nherf4, Nhlh1, Nhlrc1, Nhlrc2, Nhlrc3, Nhp2, Nhs, Nhsl1,
Nhsl2, Niban1, Niban2, Niban3, Nicn1, Nicol1, Nid1, Nid2, Nif3l1, Nifk, Nim1k, Nin, Ninj1, Ninj2, Ninl, Nip7, Nipa1, Nipa2, Nipal1, Nipal2, Nipal3, Nipal4, Nipbl, Nipsnap1, Nipsnap2,
Nipsnap3a, Nipsnap3b, Nisch, Nit1, Nit2, Nkain1, Nkain2, Nkain3, Nkain4, Nkap, Nkapd1, Nkapl, Nkd1, Nkd2, Nkg7, Nkiras1, Nkiras2, Nkrf, Nktr, Nkx2-1, Nkx2-2, Nkx2-5, Nkx2-6, Nkx3-1, Nkx3-2,
Nkx6-1, Nkx6-3, Nle1, Nlgn2, Nlgn3, Nlk, Nln, Nlrc3, Nlrc4, Nlrc5, Nlrp10, Nlrp12, Nlrp1a, Nlrp1b, Nlrp2, Nlrp3, Nlrp4b, Nlrp4c, Nlrp4e, Nlrp4f, Nlrp5, Nlrp9b, Nlrx1, Nmb, Nmbr,
Nmd3, Nme1, Nme2, Nme3, Nme4, Nme5, Nme6, Nme7, Nme8, Nmi, Nmnat1, Nmnat2, Nmnat3, Nmral1, Nmrk1, Nmrk2, Nmt1, Nmt2, Nnat, Nnmt, Nnt, Noa1, Noazfp, Nob1, Nobox,
Noc2l, Noc3l, Noc4l, Noct, Nod1, Nod2, Nodal, Nog, Nol10, Nol11, Nol12, Nol3, Nol4, Nol4l, Nol6, Nol7, Nol8, Nol9, Nolc1, Nom1, Nomo1, Nono, Nop10, Nop14, Nop16,
Nop2, Nop53, Nop56, Nop58, Nop9, Nopchap1, Nos1, Nos1ap, Nos2, Nosip, Nostrin, Notch1, Notch4, Noto, Notum, Nova2, Nox1, Nox3, Nox4, Noxa1, Noxo1, Noxred1, Npas1, Npas2, Npat,
Npb, Npc1, Npc1l1, Npc2, Npcd, Npdc1, Npepl1, Npepps, Npff, Npffr1, Npffr2, Nphp1, Nphp3, Nphp4, Nphs1, Nphs2, Npl, Nploc4, Npm1, Npm2, Npm3, Npnt, Nppb, Nppc, Npr1,
Npr2, Npr3, Nprl2, Nprl3, Nps, Nptn, Nptx1, Nptx2, Nptxr, Npy, Npy1r, Npy2r, Npy4r, Npy5r, Npy6r, Nqo1, Nqo2, Nr0b2, Nr1d1, Nr1d2, Nr1h2, Nr1h3, Nr1h4, Nr1h5, Nr1i2,
Nr1i3, Nr2c1, Nr2c2, Nr2c2ap, Nr2e1, Nr2e3, Nr2f1, Nr2f6, Nr3c2, Nr4a1, Nr4a2, Nr4a3, Nr5a1, Nr5a2, Nr6a1, Nradd, Nrap, Nrarp, Nras, Nrbf2, Nrbp1, Nrbp2, Nrdc, Nrde2, Nrep,
Nrf1, Nrg1, Nrg3, Nrg4, Nrgn, Nrip1, Nrip2, Nrip3, Nrl, Nrm, Nrn1, Nrn1l, Nrp1, Nrp2, Nrros, Nrtn, Nrxn1, Nrxn2, Nrxn3, Nsa2, Nsd1, Nsd2, Nsd3, Nsdhl, Nsf,
Nsfl1c, Nsg1, Nsg2, Nsl1, Nsmaf, Nsmce1, Nsmce2, Nsmce3, Nsmce4a, Nsmf, Nsrp1, Nsun2, Nsun3, Nsun4, Nsun5, Nsun6, Nsun7, Nt5c, Nt5c1a, Nt5c2, Nt5c3, Nt5c3b, Nt5dc1, Nt5dc2, Nt5dc3,
Nt5e, Nt5el, Nt5m, Ntan1, Ntaq1, Ntf3, Nthl1, Ntm, Ntmt1, Ntn1, Ntn3, Ntn4, Ntn5, Ntng1, Ntng2, Ntpcr, Ntrk1, Ntrk2, Ntrk3, Nts, Nuak1, Nuak2, Nub1, Nubp1, Nubp2,
Nubpl, Nucb1, Nucb2, Nucks1, Nucleolin, Nudc, Nudcd1, Nudcd2, Nudcd3, Nudt1, Nudt12, Nudt13, Nudt14, Nudt15, Nudt16, Nudt16l1, Nudt16l2, Nudt17, Nudt18, Nudt19, Nudt2, Nudt21, Nudt22, Nudt3, Nudt4,
Nudt5, Nudt6, Nudt7, Nudt8, Nudt9, Nuf2, Nufip1, Nufip2, Nuggc, Numa1, Numb, Numbl, Nup107, Nup133, Nup153, Nup155, Nup160, Nup188, Nup205, Nup210, Nup210l, Nup214, Nup35, Nup37, Nup42,
Nup43, Nup50, Nup50l, Nup54, Nup58, Nup85, Nup88, Nup93, Nupr1, Nupr2, Nus1, Nusap1, Nutf2, Nutm1, Nvl, Nwd1, Nwd2, Nxf1, Nxf2, Nxf7, Nxn, Nxpe2, Nxpe3, Nxpe5, Nxph1,
Nxph3, Nxph4, Nxt1, Nxt2, Nyap1, Nynrin, Nyx, Oacyl, Oaf, Oard1, Oas1a, Oas1b, Oas1c, Oas1d, Oas1e, Oas1f, Oas1g, Oas1h, Oas2, Oas3, Oasl1, Oasl2, Oat, Oaz1, Oaz2,
Oaz3, Obi1, Obox7, Obscn, Obsl1, Oc90, Oca2, Ocel1, Ociad1, Ocln, Ocm, Ocrl, Ocstamp, Odad1, Odad2, Odad3, Odad4, Odaph, Odc1, Odf1, Odf2, Odf2l, Odf4, Odr4, Ofcc1,
Ofd1, Oga, Ogdh, Ogdhl, Ogfod1, Ogfod2, Ogfod3, Ogfr, Ogfrl1, Ogg1, Ogn, Ogt, Oip5, Oit3, Ola1, Olah, Olfm1, Olfm2, Olfm3, Olfm4, Olfm5, Olfml1, Olfml2a, Olfml2b, Olfml3,
Olfr13, Olfr64, Olig1, Olig2, Olig3, Olr1, Oma1, Omd, Omg, Omp, Omt2b, Onecut1, Onecut2, Onecut3, Oog4, Oosp3, Opa1, Opa3, Opalin, Opcml, Ophn1, Oplah, Opn1mw, Opn1sw, Opn3,
Opn4, Oprk1, Oprl1, Oprm1, Optc, Optn, Or10a3, Or10a3n, Or10a5, Or10aa1, Or10aa3, Or10ac1, Or10ad1b, Or10ad1c, Or10ah1-ps1, Or10ak11, Or10ak12, Or10ak16, Or10ak8, Or10al2, Or10am5, Or10d3, Or10g1, Or10g1b, Or10g3,
Or10g7, Or10g9b, Or10h28, Or10j27, Or10j3, Or10j3b, Or10k2, Or10n1, Or10q1, Or10s1, Or10v5, Or11a4, Or11g1, Or11g24, Or11g26, Or11i1, Or11l3, Or11m3, Or11q2, Or12d2, Or12e10, Or12j2, Or12j3, Or12j4, Or13a17,
Or13a20, Or13a21, Or13a22, Or13a24, Or13a25, Or13a26, Or13a27, Or13ae2, Or13c3, Or13c7, Or13c7b, Or13e8, Or13j1, Or13p10, Or13p3, Or14c39, Or14c41, Or14j4, Or1ab2, Or1ad1, Or1ad6, Or1ad8, Or1b1, Or1d2, Or1e16,
Or1e26, Or1e31, Or1e32, Or1i2, Or1j12, Or1j15, Or1j19, Or1j21, Or1j4, Or1m1, Or1n2, Or1o2, Or1o3, Or1o4, Or1p1c, Or1r1, Or1x2, Or2a5, Or2a52, Or2ag15, Or2ag17, Or2ag18, Or2ag1b, Or2ah1, Or2aj6,
Or2at1, Or2at4, Or2b28, Or2bd2, Or2c1, Or2g25, Or2h15, Or2h1b, Or2h2b, Or2h2c, Or2k2, Or2l13, Or2l5, Or2p2, Or2q1, Or2r11, Or2t1, Or2t43, Or2t45, Or2t47, Or2v1, Or2v2, Or2w25, Or2w3b, Or2y12,
Or2y1b, Or2y3, Or2y8, Or2z9, Or3a1b, Or3a1d, Or3a4, Or4a67, Or4a71, Or4a81, Or4b1, Or4b1b, Or4c100, Or4c107, Or4c12, Or4c127, Or4c12b, Or4c3, Or4c35, Or4c52, Or4c99, Or4d1, Or4d10, Or4d10b, Or4d10c,
Or4d2, Or4d5, Or4e1, Or4f14d, Or4f15, Or4f4b, Or4f59, Or4f60, Or4k47, Or51a10, Or51a39, Or51a42, Or51a5, Or51ac3, Or51ag1, Or51ah3, Or51ai2, Or51b4, Or51d1, Or51e1, Or51e2, Or51f1, Or51f1d, Or51f5, Or51h5,
Or51h7, Or51i1, Or51i2, Or51k1, Or51k7, Or51l1, Or51l14, Or51q1, Or51r1, Or51v8, Or52a20, Or52a33, Or52ab4, Or52b1, Or52b2, Or52b3, Or52b4, Or52d13, Or52e2, Or52e5, Or52e7, Or52h1, Or52m1, Or52m2, Or52n1,
Or52n20, Or52n2c, Or52n3, Or52n4, Or52n5, Or52p1, Or52p2, Or52r1c, Or52s6, Or52u1, Or55b3, Or56a3b, Or56a42, Or56b1b, Or5a1, Or5ac25, Or5ae1, Or5ae2, Or5ak20, Or5ak22, Or5ak4, Or5an1c, Or5an9, Or5aq1, Or5b105,
Or5b107, Or5b108, Or5b109, Or5b112, Or5b120, Or5b94, Or5b96, Or5b98, Or5d14, Or5d16, Or5d37, Or5g23, Or5h19, Or5k1, Or5k1b, Or5k8, Or5m3b, Or5m5, Or5p50, Or5p51, Or5p54, Or5p55, Or5p56, Or5p70, Or5p73,
Or5p76, Or5p81, Or5t17, Or5v1, Or5w12, Or5w20, Or6b13, Or6b2, Or6b2b, Or6b3, Or6c202, Or6c211, Or6c212, Or6c215, Or6c2b, Or6c3, Or6c35, Or6c6, Or6c6b, Or6c8b, Or6d12, Or6d13, Or6k14, Or6k6, Or6n1,
Or6n2, Or6p1, Or6y1, Or7a37, Or7c19, Or7e174, Or7g16, Or7g17, Or7g25, Or7g34, Or7g35, Or8a1b, Or8b12, Or8b36, Or8b43, Or8b44, Or8b46, Or8b54, Or8b8, Or8b9, Or8c11, Or8d1, Or8d4, Or8g18, Or8g20,
Or8g23, Or8g33, Or8g4, Or8g52, Or8g53, Or8h10, Or8i2, Or8j3b, Or8k16, Or8k3b, Or8s10, Or8s16, Or8s2, Or8s5, Or8u8, Or9a4, Or9a7, Or9e1, Or9g3, Or9g4, Or9g4b, Or9k2, Or9k7, Or9m1b, Or9s13,
Or9s14, Or9s18, Or9s23, Or9s27, Orai1, Orai2, Orai3, Orc1, Orc2, Orc3, Orc4, Orc5, Orc6, Orm1, Orm2, Orm3, Ormdl1, Ormdl2, Ormdl3, Os9, Osbp, Osbp2, Osbpl10, Osbpl11, Osbpl1a
